Relations of Homo sapiens TRGV7 in curated interaction databases, through Pathway Commons

TRGV7 interacts with ENKD1 (BioGRID) [PMID 19447967].